# normal maltase activity

Organism: Schizosaccharomyces pombe
Source: PomBase single-locus phenotype annotations

A molecular function phenotype in which the observed rate of maltose alpha-glucosidase (also known as maltase) activity is normal (i.e. indistinguishable from wild type).

Genes whose perturbation gives this phenotype (1):
- agl1 (maltose alpha-glucosidase Agl1): agl1-D676N (amino_acid_mutation, Not assayed or wild type, Enzyme assay data) PMID:11298744; agl1-E484D (amino_acid_mutation, Not assayed or wild type, Enzyme assay data) PMID:11298744; agl1-D287N (amino_acid_mutation, Not assayed or wild type, Enzyme assay data) PMID:11298744; 1 more

Identifier: FYPO:0001181
Synonyms: normal maltose alpha-glucosidase activity
Parent terms: is a normal alpha-glucosidase activity
